Kinome_838
Homo sapiens, DSigDB

Evidence: kinase inhibitor profiling, Roche panel

Targets (6):
- PRKACA (protein kinase cAMP-activated catalytic subunit alpha): Ki 3.98107 nM
- ROCK2 (Rho associated coiled-coil containing protein kinase 2): Ki 7.94328 nM
- ROCK1 (Rho associated coiled-coil containing protein kinase 1): Ki 6.30957 nM
- IGF1R (insulin like growth factor 1 receptor): Ki 1.0 nM
- INSR (insulin receptor): Ki 2.51189 nM
- PIM1 (Pim-1 proto-oncogene, serine/threonine kinase): Ki 10.0 nM
